GO term: regulation of mRNA stability
Species: Mus musculus
Database: Gene Ontology annotations
Description: Any process that modulates the propensity of mRNA molecules to degradation. Includes processes that both stabilize and destabilize mRNAs.
Identifier: GO:0043488
Parent terms: is a regulation of RNA stability; is a regulation of mRNA catabolic process
Child terms with annotated genes: regulation of mRNA stability involved in response to stress (1); regulation of mitochondrial mRNA stability (7); mRNA stabilization (70); mRNA destabilization (101); regulation of nuclear-transcribed mRNA catabolic process, deadenylation-dependent decay (25); regulation of mRNA stability involved in cellular response to UV (1); regulation of 3'-UTR-mediated mRNA stabilization (11)
Aspect: biological process
Evidence codes: IBA biological aspect of ancestor; IDA direct assay; IEA electronic annotation; IMP mutant phenotype; ISO sequence orthology; ISS sequence or structural similarity

Genes annotated directly (38):
- Senp1 (SUMO1/sentrin specific peptidase 1): involved in, IEA; ISO
- Ago2 (argonaute RISC catalytic subunit 2): involved in, ISO
- Apex1 (apurinic/apyrimidinic endonuclease 1): involved in, ISS; IEA; ISO
- Pum1 (pumilio RNA-binding family member 1): involved in, IBA; IEA; ISO
- Ythdf1 (YTH N6-methyladenosine RNA binding protein 1): involved in, IMP PMID:32943573; IEA; ISO
- Ythdf3 (YTH N6-methyladenosine RNA binding protein 3): involved in, IMP PMID:32943573; IEA; ISO
- Zfp36 (zinc finger protein 36): acts upstream of or within, IDA PMID:15467755 | involved in, IMP PMID:15634918; IDA PMID:17288565; IDA PMID:22701344; IEA; 1 more
- Zc3h14 (zinc finger CCCH type containing 14): involved in, IEA; IBA
- Hnrnpd (heterogeneous nuclear ribonucleoprotein D): acts upstream of or within, IMP PMID:14976220 | involved in, IEA
- Pcbp4 (poly(rC) binding protein 4): acts upstream of or within, ISO
- Dhx36 (DEAH-box helicase 36): involved in, ISS; IEA; ISO
- Fxr2 (FMR1 autosomal homolog 2): involved in, IBA
- Pum2 (pumilio RNA-binding family member 2): involved in, ISS; IBA; ISO
- Dcp2 (decapping mRNA 2): involved in, ISS; IEA; ISO
- Calcr (calcitonin receptor): acts upstream of or within, IDA (has input Calcr) PMID:9002981
- Zfp36l1 (zinc finger protein 36, C3H type-like 1): acts upstream of or within, ISO PMID:15467755 | involved in, IDA PMID:20622884; IDA PMID:22701344; IMP PMID:24700863; IDA PMID:24733888; 2 more
- Vim (vimentin): involved in, IEA; ISO
- Pabpc4 (poly(A) binding protein, cytoplasmic 4): acts upstream of or within, IMP PMID:24469397
- Pias4 (protein inhibitor of activated STAT 4): involved in, IEA; ISO
- Khsrp (KH-type splicing regulatory protein): involved in, ISS; IBA; ISO
- Cacng7 (calcium channel, voltage-dependent, gamma subunit 7): involved in, ISO; IEA
- Rnasel (ribonuclease L (2', 5'-oligoisoadenylate synthetase-dependent)): acts upstream of or within, IMP (has input Ddit3) PMID:22441668
- Fxr1 (FMR1 autosomal homolog 1): involved in, IBA
- Rbm33 (RNA binding motif protein 33): acts upstream of or within, ISO | involved in, IEA; ISO
- Csdc2 (cold shock domain containing C2, RNA binding): involved in, IBA
- Ythdf2 (YTH N6-methyladenosine RNA binding protein 2): involved in, IMP PMID:32943573; IEA; ISO
- Rc3h1 (RING CCCH (C3H) domains 1): involved in, IMP PMID:18172933
- Elavl4 (ELAV like RNA binding protein 4): involved in, ISO
- Brf1 (BRF1, RNA polymerase III transcription initiation factor 90 kDa subunit): acts upstream of or within, IMP PMID:14976220
- Fmr1 (fragile X messenger ribonucleoprotein 1): involved in, IMP PMID:17417632; IBA
- Mapk8 (mitogen-activated protein kinase 8): acts upstream of or within, ISO
- Mapk9 (mitogen-activated protein kinase 9): acts upstream of or within, ISO
- Carhsp1 (calcium regulated heat stable protein 1): involved in, IMP PMID:21078874; IBA
- Rbm24 (RNA binding motif protein 24): involved in, IMP PMID:20977548
- Zfp36l2 (zinc finger protein 36, C3H type-like 2): acts upstream of or within, IDA PMID:15467755 | involved in, IDA PMID:20622884; IDA PMID:22701344; IEA; ISO
- Alkbh5 (alkB homolog 5, RNA demethylase): involved in, IMP (part of spermatogenesis) PMID:29279410
- Scgb1a1 (secretoglobin, family 1A, member 1): acts upstream of or within, IDA (occurs in T cell; has input Gata3) PMID:15356574
- Ago1 (argonaute RISC catalytic subunit 1): involved in, ISO; IEA

Genes annotated directly: involved in, IEA (4):
- Mettl16 (methyltransferase 16, N6-methyladenosine)
- Elavl1 (ELAV like RNA binding protein 1)
- Samd4 (sterile alpha motif domain containing 4)
- Samd4b (sterile alpha motif domain containing 4B)

Further genes annotated to more specific terms (152):
Adarb2, Ago3, Angel2, Apobec1, Arid5a, Axin2, Boll, Caprin1, Celf1, Cfap161, Cirbp, CK137956, Cnot1, Cnot2, Cnot3, Cnot4, Cnot6, Cnot6l, Cnot7, Cnot8, Cnot9, Cpeb3, Cryz, Csde1, Cul4a,
Dazl, Dcaf12, Dcp1a, Dcp1b, Dcps, Dhx9, Dicer1, Dis3l2, Dnd1, E2f1, Eif4enif1, Epha4, Fam76b, Fastk, Fastkd1, Fastkd2, Fastkd3, Fastkd5, Fbll1, Fto, Fus, Gdnf, Gigyf2, Gtsf1, Helz,
Hnrnpa0, Hnrnpu, Igf2bp1, Igf2bp2, Igf2bp3, Ikbke, Jak2, Khnyn, L1td1, Larp1, Larp4b, Lsm1, Mapkapk2, Meioc, Mettl14, Mettl3, Mex3d, Mir144, Mir196a-1, Mir196a-2, Mir196b, Mir451a, Mir451b, Mir466l, Mlh1,
Mov10, Mtor, Myd88, Nanos1, Nanos2, Nanos3, Nicol1, Noct, Npm1, Nrde2, Nynrin, Pabpc1, Pabpn1, Pabpn1l, Paip1, Pan2, Pan3, Parn, Patl1, Patl2, Pde12, Piwil1, Piwil2, Piwil4, Plekhn1,
Pnldc1, Pnpt1, Prrc2a, Prrc2b, Qki, Rbm10, Rbm38, Rbm46, Rbm47, Rbx1, Rc3h2, Rida, Rock1, Rock2, Secisbp2, Slc11a1, Srsf1, Stat3, Syncrip, Taf15, Tardbp, Tbrg4, Tent4a, Tent4b, Tent5a,
Tent5b, Tent5c, Tent5d, Thrap3, Tirap, Tnrc6a, Tnrc6b, Tnrc6c, Tob1, Traf2, Traf3ip2, Traf5, Trim71, Tut1, Tut4, Tut7, Upf1, Vegfa, Vip, Ybx1, Ybx2, Zar1, Zc3h12a, Zc3h12b, Zc3h12c,
Zc3h12d, Zfp36l3
